# PMC5649615-ol-14-04-4633.nxml--A Genes Upregulated In TP53 Mutated Cancer TP53

Organism: Homo sapiens
Source: Enrichr library Rummagene transcription factors
Set type: gene sets mined from supplementary tables of open-access papers
Resource: https://rummagene.com/

Genes (23):
- ANXA8 (annexin A8)
- ANXA8L1 (annexin A8 like 1)
- CLCA2 (chloride channel accessory 2)
- CSTA (cystatin A)
- DSC3 (desmocollin 3)
- DSP (desmoplakin)
- EPPK1 (epiplakin 1)
- F2RL1 (F2R like trypsin receptor 1)
- GRHL1 (grainyhead like transcription factor 1)
- HMCN1 (hemicentin 1)
- JUP (junction plakoglobin)
- KRT6A (keratin 6A)
- KRT6B (keratin 6B)
- KRT6C (keratin 6C)
- MAST4 (microtubule associated serine/threonine kinase family member 4)
- MEST (mesoderm specific transcript)
- PROM2 (prominin 2)
- PRRG4 (proline rich and Gla domain 4)
- S100A2 (S100 calcium binding protein A2)
- SCD (stearoyl-CoA desaturase)
- SFN (stratifin)
- SFRP4 (secreted frizzled related protein 4)
- TP63 (tumor protein p63)

Study: PMC5649615
